Organism: Homo sapiens
Source: Orphanet rare diseases and associated genes

Associated genes (1):
- FGD4 (FYVE, RhoGEF and PH domain containing 4): disease-causing germline mutation(s) (loss of function), PMID:23926620 PMID:20301641

Disease: Charcot-Marie-Tooth disease type 4H
A form of Charcot-Marie-Tooth disease type 4 characterized by onset before two years of age of severe, slowly progressive, demyelinating sensorimotor neuropathy manifesting with delayed motor development (walking), unsteady gait, distal muscle weakness and atrophy (more prominent in the lower limbs), areflexia, mild symmetrical stocking-distribution hypoesthesia, and skeletal malformations (incl. kyphoscoliosis, short neck, pes cavus and pes equinus). Some patients have thenar and hypothenar hypoplasia. Severely reduced nerve conduction velocities are associated.
Identifier: ORPHA:99954
Parent terms: is a Charcot-Marie-Tooth disease type 4
